Gene set: Cyclovirus PK5510 replication-association protein (gene: rep)
Species: Homo sapiens
Database: Enrichr library Virus-Host PPI P-HIPSTer 2020
Set type: human proteins that interact, or are predicted to interact, with a virus or viral protein
Resource: http://phipster.org/

Genes (21):
FN1, CFTR, VCAM1, CSNK2A1, SQSTM1, ELAVL1, GRB2, PFAS, STAT3, ARHGEF4, STAT1, BRCA1, APP, SUMO2, ATM, VCP, SRC, TAP2, BAG3, PSMC1, DYNLL1
